Gene set: Band 3 cytoplasmic domain
Species: Homo sapiens
Database: Harmonizome dataset InterPro Predicted Protein Domain Annotations
Link: https://www.ebi.ac.uk/interpro/entry/IPR013769
Set type: protein domain
Association: protein-protein domain associations by sequence similarity to domain signatures
Measurement: association by computational motif search

Genes (9):
- SLC4A1 (solute carrier family 4 member 1 (Diego blood group))
- SLC4A10 (solute carrier family 4 member 10)
- SLC4A8 (solute carrier family 4 member 8)
- SLC4A2 (solute carrier family 4 member 2)
- SLC4A5 (solute carrier family 4 member 5)
- SLC4A3 (solute carrier family 4 member 3)
- SLC4A7 (solute carrier family 4 member 7)
- SLC4A9 (solute carrier family 4 member 9)
- SLC4A4 (solute carrier family 4 member 4)
